microRNA set: NMDA glutamate receptor clustering (GO:0097114)
Species: Homo sapiens
Database: miEAA, GO Annotations indirect mature

microRNAs (44):
hsa-miR-5693, hsa-miR-6734-5p, hsa-miR-1251-3p, hsa-miR-125a-3p, hsa-miR-548au-3p, hsa-miR-128-2-5p, hsa-miR-199a-3p, hsa-miR-449a, hsa-miR-5194, hsa-miR-4705, hsa-miR-5088-5p, hsa-miR-4743-5p, hsa-miR-140-3p, hsa-miR-34a-5p, hsa-miR-1238-3p, hsa-miR-4491, hsa-miR-574-5p, hsa-miR-3688-5p, hsa-miR-423-5p, hsa-miR-128-1-5p, hsa-miR-891a-3p, hsa-miR-3659, hsa-miR-297, hsa-miR-1908-5p, hsa-miR-6738-5p,
hsa-miR-4658, hsa-miR-449b-5p, hsa-miR-1914-3p, hsa-miR-769-5p, hsa-miR-299-3p, hsa-miR-6781-5p, hsa-miR-4786-5p, hsa-miR-34c-5p, hsa-miR-6790-5p, hsa-miR-3158-3p, hsa-miR-4657, hsa-miR-552-3p, hsa-miR-670-3p, hsa-miR-4446-3p, hsa-miR-3184-5p, hsa-miR-567, hsa-miR-223-5p, hsa-miR-199a-5p, hsa-miR-31-3p
